TFE3 (transcription factor binding to IGHM enhancer 3)
Homo sapiens, ChEA3, Enrichr query co-occurrence library

Content: the 300 genes that most often appear with the factor in gene lists submitted for enrichment analysis

Co-occurring genes (299):
NCOA3, PXDN, CDKN1A, BHLHE40, EGR1, PKN1, ITM2C, JUNB, DDR2, HMOX1, HOOK2, JUN, SQSTM1, CEBPB, NFKB2, TRAF3, MYC, FLNA, PLEC, ZYX, POLR1G, ZFP36L1, FOS, JUND, KLF6,
FOSL2, SLC38A1, DUSP12, STAT3, PDPK1, SMAD3, SERPINB8, LMNA, DNPEP, AHNAK, BCL3, RELA, BCL6, TSC22D3, SHC1, CD44, TNFRSF1A, ZFP36, NDRG1, PRNP, HHAT, GADD45B, VEGFA, NFKBIA, DUSP6,
PRKCSH, PPP1R15A, MSN, AKAP12, THBS1, CCND1, ETS2, DDIT4, ATF3, SGK1, FANCA, MRTFA, TIMP1, RARA, ICAM1, HSPB1, FTH1, IRF1, PKM, RHOB, ACTN1, KLF4, GADD45A, MAFG, CIC,
PDLIM7, FLNB, AURKB, MYH9, EPHA2, SH3KBP1, LASP1, LRIG1, ANXA1, DPYSL2, TNFAIP3, NCOR2, PHLDA1, STAT6, NFIL3, CTDSP2, GDF15, MT2A, MLF2, KDM6B, STAT1, ACTB, VASP, RUNX1, TGFB1,
TAGLN2, GABARAPL1, ANXA2, FOXO3, MEF2D, NOTCH1, SDC4, TINAGL1, ALDOA, HMGA1, CTSB, BAG3, TXNIP, TGFBR2, PGAP3, HIF1A, SRCAP, TNFRSF12A, EPRS1, VIM, C1D, GRN, ELF4, HOOK1, CD9,
LGALS1, NFKB1, ETS1, DUSP5, ZFP36L2, SERPINE1, ACTN4, KCNH4, MELTF, FURIN, EPAS1, LONP1, BCL2L1, MCL1, RELB, TXNRD1, KLF10, MYOF, SLC2A3, BCL9L, TGIF1, PLAUR, DLEC1, SLC7A5, JUP,
VCL, BASP1, SLC3A2, ITGA5, TRIM8, ID3, LRP10, MAFF, PLPPR3, SOX9, FOXO1, ARID5B, MYO1E, FN1, ID2, NEURL1, EHD1, UBC, SOX4, FOSL1, S100A11, ULK1, GNAI2, ID1, ARHGEF2,
CTSD, SLC7A11, HSP90AA1, TRIB1, NFE2L2, NIBAN2, WDR45, EFNA2, CSTB, CELSR1, NR3C1, PFKFB3, NFE2L1, PLXNB2, SLC1A5, XBP1P1, SLC2A1, FGFR1, ETF1, IER3, GSN, UBA1, MAPK3, CSRNP1, BCOR,
ATF4, MKNK2, ARHGDIA, CEBPD, GNAS, LDLR, PML, PITRM1, ZBTB7A, TSC22D1, IRF2BPL, MAP2K3, HSPA5, NAB2, S100A6, PPP1R18, NOTCH2, SLC18A1, SIRPA, FSCN1, LGALS3BP, FASN, DUSP3, NAMPT, OPTN,
POLR1B, EFHD2, IRAK1, CNN2, DDIT3, TNS3, TNIP1, MTCH1, TNS1, IRS2, TCF7L1, CITED2, IGF2R, PMAIP1, NR4A1, GCLM, EMP1, IFITM3, PLAU, TJP2, ETV5, GAPDH, IL6ST, LITAF, SMIM29,
TOM1, HSPA8, HUWE1, RXRA, EMP3, ADM, ZMIZ1, SLC6A6, NAPSA, NFIC, GNPDA1, SOD2, PRKCD, LGALS3, TIMP2, SOCS3, RALGDS, OTUD5, DDX21, TLN1, IER5, MARCKS, SLC16A3, HBEGF, RHOC,
PLEKHO2, TNFAIP2, PDLIM1, TRIM28, KLF2, EMD, NINJ1, RRBP1, NR5A1, CXXC1, MXD1, ABHD4, SREBF2, NR4A2, S100A10, PLK2, IRF9, TPM1, TAPBP, PEA15, TMBIM1, H1-2, FEM1C, TCF7L2
